Set: NEUTROPHIL COUNT
Species: Homo sapiens
Database: Enrichr library GWAS Catalog 2025
Set type: genes mapped to variants associated with a trait
Resource: https://www.ebi.ac.uk/gwas

Genes (400):
AAMP, ABCA7, ABCC5, ABO, ACAP1, ACKR1, ACKR2, ACVR1B, ACVRL1, ADAM19, ADD3, ADGRF5, ADGRL4, ADISSP, AHI1, AKAP10, AKAP11, AKT1, ARHGAP23, ARHGAP25, ARID1A, ARK2N, ARPC2, ARVCF, ATF7,
ATP13A1, ATP6V0A2, ATP6V0D2, ATXN1, ATXN2, AZIN1, BACH2, BAIAP2L1, BBX, BCL2, BCL2L13, BCORL1, BEND7, BICD2, BIN1, BRD3, C3AR1, CA11, CANX, CASZ1, CBFA2T3, CBS, CBX7, CCDC125, CCDC200,
CCDC69, CCND3, CD101, CD226, CD300LF, CD33, CDC42BPA, CDK6, CDKAL1, CEBPD, CELA1, CELA3A, CELF5, CEPT1, CFL1, CHD7, CHD9, CHST12, CHSY1, CHURC1-FNTB, CIC, CLEC4M, CMIP, CNIH3, CNN2,
COPZ2, COQ8A, CPNE4, CPS1, CREB5, CREBBP, CRHR1, CRK, CSF3, CSF3R, CXADR, CXCL12, CXCL2, CXCL6, CXCR1, CXCR2, DAGLB, DARS1, DCUN1D2, DEF6, DENND2B, DENND4A, DGKG, DIP2A, DIPK1A,
DNAJC12, DNAJC13, DOCK8, DRG1, DSCAM, DTHD1, DYRK1A, E2F2, EHD3, EHD4, EMID1, EML6, ERG, ETS1, EYA4, FADS1, FADS2, FAM133B, FAM186A, FAM222A, FAM228B, FAM43A, FAM53B, FCER1G, FCGR2B,
FFAR2, FGGY, FLNB, FLT3, FNTB, FOXJ2, FOXP1, FURIN, GATA2, GC, GCKR, GFI1B, GLCCI1, GLG1, GNA15, GNG7, GRIN3B, GSK3B, GTF2A1, GTF3C1, GYPB, HBS1L, HECTD4, HIVEP1, HIVEP3,
HLA-B, HLA-C, HLA-DPB1, HLA-DQB1, HLX, HMGA2, HNF4A, HTT, IFIH1, IFITM2, IFNA2, IKZF1, IL17RA, IL1A, IL1RN, INPP5D, INPP5E, IQSEC2, IRF8, ISM2, ITGA4, ITGAL, ITPKA, JADE2, JAK2,
JAM3, JAML, JMJD1C, JMJD6, KDELR2, KDM4B, KDM6B, KIDINS220, KIF1B, KLF16, KLF5, KMT2E, KRI1, LAPTM5, LBH, LCT, LEPR, LIN54, LIPA, LMNA, LMTK1, LNPEP, LRBA, LRP10, LSM10,
LY75, LY75-CD302, LYN, MAML1, MAP3K5, MAPK4, MAPRE3, MARK4, MAST2, MAX, MEAK7, MED24, MITF, MLXIPL, MOSPD2, MPO, MRNIP, MS4A6A, MSI2, MTHFD2L, MTRF1L, MVK, MXI1, MYB, MYL2,
MYO1C, MYO1G, NAA38, NAP1L4, NCLN, NDFIP1, NDST1, NEIL2, NHERF1, NKG7, NLRC5, NLRP3, NOSTRIN, NPC1, NSD1, NSMCE2, NUDT14, OSBPL1A, OSCP1, PAK2, PALM2AKAP2, PCDHA1, PCDHA10, PCDHA11, PCDHA12,
PCDHA13, PCDHA2, PCDHA3, PCDHA4, PCDHA5, PCDHA6, PCDHA7, PCDHA8, PCDHA9, PCGF3, PCLAF, PDGFD, PEPD, PGC, PHTF1, PIGL, PIGV, PIK3R3, PKD1, PKN3, PLAUR, PLCB1, PLCB2, PLCB4, PLCL1,
PMPCA, PNKD, PNPLA3, PPCDC, PREX1, PRKAB1, PRODH, PRORP, PRTFDC1, PRUNE2, PSD3, PSKH2, PSMD3, PSTPIP1, PTEN, PTMA, PTPN22, PTPRA, PXYLP1, R3HDM1, RAB11A, RAB2A, RAB37, RABGAP1L, RAD51B,
RASA2, RBM38, RBMS1, RBPMS, RCBTB1, RCSD1, RERE, RETREG2, RIN3, RIPOR2, RP1L1, RPAIN, RPN1, RPRD2, RREB1, RRP12, RSL24D1, S1PR2, S1PR4, SAMD15, SBNO1, SETD2, SH2B3, SIRPB1, SLC12A7,
SLC22A4, SLC25A24, SLC2A1, SLC31A2, SLC39A12, SLC39A9, SLC45A4, SLC9A7, SLFN12L, SLMAP, SMG6, SNX13, SNX32, SPATA6L, SPC25, SPHK1, SPHK2, SPPL2A, SPRED2, SPTBN1, SSH2, STK40, STXBP5, STXBP6, SUPT5H,
TADA1, TADA2B, TBC1D12, TBC1D14, TBC1D8, TEAD1, TENT5A, TENT5B, TERT, TEX14, TGFA, TGIF1, THADA, THOC7, TMC4, TMCC2, TMEM120B, TMEM87B, TNFRSF10C, TNS3, TNXB, TOX2, TRAFD1, TRAP1, TRERF1,
TRIM58, TRNP1, TSPAN32, TSPAN9, TSPOAP1, TTC39C, UBL4A, VAT1, VKORC1L1, VLDLR, VMP1, VRK1, VSIR, WASHC2C, XPO1, ZBTB16, ZC3H7A, ZC3HC1, ZFPM2, ZGPAT, ZMIZ1, ZNF366, ZNF423, ZNF516, ZNF786
